microRNA set: GO0016342 catenin complex
Species: Homo sapiens
Database: miEAA, miRWalk GO mature

microRNAs (36):
hsa-miR-1-3p, hsa-miR-100-5p, hsa-miR-103a-3p, hsa-miR-1226-3p, hsa-miR-124-3p, hsa-miR-138-5p, hsa-miR-145-5p, hsa-miR-155-5p, hsa-miR-15b-5p, hsa-miR-16-5p, hsa-miR-193b-3p, hsa-miR-194-5p, hsa-miR-200a-3p, hsa-miR-204-5p, hsa-miR-21-5p, hsa-miR-214-3p, hsa-miR-216a-5p, hsa-miR-217-5p, hsa-miR-221-3p, hsa-miR-25-3p, hsa-miR-26b-5p, hsa-miR-27b-5p, hsa-miR-296-3p, hsa-miR-30a-5p, hsa-miR-30c-5p,
hsa-miR-331-3p, hsa-miR-335-5p, hsa-miR-34a-5p, hsa-miR-532-3p, hsa-miR-615-3p, hsa-miR-661, hsa-miR-744-5p, hsa-miR-769-3p, hsa-miR-9-5p, hsa-miR-92a-3p, hsa-miR-98-5p
